Ectopic posterior pituitary
Homo sapiens, Human Phenotype Ontology gene annotations

An abnormal anatomical location of the posterior lobe of the hypophysis, also known as the neurohypophysis. The posterior pituitary is normally present in the dorsal portion of the sella turcica, but when ectopic is usually near the median eminence. This defect is likely to be due to abnormal migration during embryogenesis.

Identifier: HP:0011755
Synonyms: Ectopic neurohypophysis; Ectopic posterior pituitary lobe
Parent terms: is a Posterior pituitary dysgenesis

Genes with this phenotype in their diseases (23):
- ADGRG1 (adhesion G protein-coupled receptor G1): Bilateral perisylvian polymicrogyria (ORPHA:98889, occasional)
- CDON (cell adhesion associated, oncogene regulated): Pituitary stalk interruption syndrome (ORPHA:95496, obligate)
- ERF (ETS2 repressor factor): craniosynostosis 4 (OMIM:600775, 1/2)
- FOXA2 (forkhead box A2): Combined pituitary hormone deficiencies, genetic forms (ORPHA:95494, very rare)
- GLI2 (GLI family zinc finger 2): Combined pituitary hormone deficiencies, genetic forms (ORPHA:95494, very rare); postaxial polydactyly-anterior pituitary anomalies-facial dysmorphism syndrome (OMIM:615849, 2/3)
- GPR161 (G protein-coupled receptor 161): Pituitary stalk interruption syndrome (ORPHA:95496, obligate)
- HESX1 (HESX homeobox 1): Combined pituitary hormone deficiencies, genetic forms (ORPHA:95494, very rare); Hypothyroidism due to deficient transcription factors involved in pituitary development or function (ORPHA:226307, occasional); Pituitary stalk interruption syndrome (ORPHA:95496, obligate)
- KIAA0753 (KIAA0753): Joubert syndrome 38 (OMIM:619476, 2/2)
- LHX3 (LIM homeobox 3): Hypothyroidism due to deficient transcription factors involved in pituitary development or function (ORPHA:226307, occasional)
- LHX4 (LIM homeobox 4): Combined pituitary hormone deficiencies, genetic forms (ORPHA:95494, very rare); Hypothyroidism due to deficient transcription factors involved in pituitary development or function (ORPHA:226307, occasional); Pituitary stalk interruption syndrome (ORPHA:95496, obligate)
- OTX2 (orthodenticle homeobox 2): Combined pituitary hormone deficiencies, genetic forms (ORPHA:95494, very rare); pituitary hormone deficiency, combined, 6 (OMIM:613986, 2/2); syndromic microphthalmia type 5 (OMIM:610125, 4/5)
- PI4KA (phosphatidylinositol 4-kinase alpha): Bilateral perisylvian polymicrogyria (ORPHA:98889, occasional)
- POU1F1 (POU class 1 homeobox 1): Combined pituitary hormone deficiencies, genetic forms (ORPHA:95494, very rare); Hypothyroidism due to deficient transcription factors involved in pituitary development or function (ORPHA:226307, occasional)
- PROKR2 (prokineticin receptor 2): Pituitary stalk interruption syndrome (ORPHA:95496, obligate)
- PROP1 (PROP paired-like homeobox 1): Combined pituitary hormone deficiencies, genetic forms (ORPHA:95494, very rare); Hypothyroidism due to deficient transcription factors involved in pituitary development or function (ORPHA:226307, occasional); Non-acquired panhypopituitarism (ORPHA:90695, very rare)
- PUF60 (poly(U) binding splicing factor 60): 8q24.3 microdeletion syndrome (ORPHA:508488, occasional)
- ROBO1 (roundabout guidance receptor 1): neurooculorenal syndrome (OMIM:620305, 1/1); pituitary hormone deficiency, combined or isolated, 8 (OMIM:620303, 1/5); Pituitary stalk interruption syndrome (ORPHA:95496, obligate)
- SMAD2 (SMAD family member 2): congenital heart defects, multiple types, 8, with or without heterotaxy (OMIM:619657, 1/1)
- SOX3 (SRY-box transcription factor 3): X-linked intellectual disability with isolated growth hormone deficiency (ORPHA:67045, occasional); Non-acquired panhypopituitarism (ORPHA:90695, very rare)
- SRPX2 (sushi repeat containing protein X-linked 2): Bilateral perisylvian polymicrogyria (ORPHA:98889, occasional)
- TBX3 (T-box transcription factor 3): ulnar-mammary syndrome (OMIM:181450)
- WDR11 (WD repeat domain 11): Pituitary stalk interruption syndrome (ORPHA:95496, obligate)
- ZRSR2 (zinc finger CCCH-type, RNA binding motif and serine/arginine rich 2): orofaciodigital syndrome 21 (OMIM:301132, 4/4)
